Organism: Homo sapiens
Source: Harmonizome dataset KEGG Pathways
Set type: pathway
Association: protein-pathway associations from curated pathways
Measurement: association by literature curation

Genes (247):
CCL14, PF4V1, IL18RAP, CCR7, CLCF1, CCL28, CCL25, IL7, EGF, CXCR6, TNFRSF4, CCR9, TNFSF11, BMPR1A, CCL5, CCL3, FLT3LG, CCL4, TNFRSF11A, IFNA10, IFNAR2, LIF, TPO, CXCR4, PF4,
TGFB1, IL13, CSF3, IL1RAP, CCL11, XCL1, CXCL3, PDGFRB, TNFSF8, CRLF2, TNFSF18, HGF, CNTF, TSLP, FLT4, IFNK, VEGFA, GH1, IL17RA, IL23R, TNFSF4, MET, IL4R, IL22RA2, IL2RG,
TNFRSF13C, IL17B, FAS, TNFRSF10A, IL7R, IL21R, IL1R2, KITLG, INHBA, IL12B, CCL1, IL25, IL15, GH2, CCR4, CCL18, PRLR, CD70, IL12RB2, IL10RB, TNFSF9, IFNA16, KDR, IFNA21, TGFBR2,
PPBP, GHR, CX3CL1, CCR6, IFNAR1, IFNA8, OSMR, IL20RA, TNFSF13, TNF, CXCR3, IL11RA, CCL22, IL24, CSF1R, IFNA2, CCL16, CCL8, LTA, IFNA17, NGFR, BMP2, IL2RA, INHBB, INHBE,
FLT1, XCL2, CCL24, IFNA1, CXCL5, ACVR2B, TNFRSF1B, IL23A, CCL23, BMP7, CXCL16, PLEKHO2, IL5, IL15RA, BMPR1B, INHBC, IL10, IL9, ACVR2A, TNFRSF21, IL3, IL26, IL22RA1, LTBR, TNFRSF1A,
IFNA4, EDA, IFNGR2, TNFRSF12A, IFNB1, CXCL6, IL6R, CD27, IL9R, CX3CR1, TNFRSF13B, IL20, CCL17, IL13RA1, TNFSF10, RELT, IL10RA, PDGFB, IL6, IFNA14, LIFR, IL21, IL5RA, FLT3, CXCL9,
CD40, OSM, IFNGR1, ACVR1B, TNFRSF8, IFNG, TNFSF12, CD40LG, CCL20, IL12RB1, TNFRSF19, IL2, EGFR, CSF2RB, IL22, IL18R1, XCR1, LEPR, TNFRSF9, CXCL2, EDA2R, IL1A, CSF3R, IL19, IL1R1,
IFNA7, CCR1, TNFRSF10D, IL17RB, CCL13, CCL27, CCL15, MPL, TNFSF13B, TNFRSF14, FASLG, CXCL13, CCL2, CXCL11, CXCL12, IL4, TNFRSF6B, CCR5, IL17A, TNFRSF18, AMH, IL12A, TGFBR1, AMHR2, IL3RA,
LEP, CSF1, LTB, PRL, IL6ST, TNFRSF10B, CXCL14, IL11, IFNW1, CCL19, IFNA6, GDF5, VEGFC, CNTFR, EPO, CCL21, IFNA5, VEGFB, CTF1, CXCL10, CCL26, ACVR1, IL18, PDGFRA, TNFRSF25,
CCR3, TNFRSF10C, BMPR2, TNFRSF11B, TNFSF14, CSF2RA, IL2RB, TGFB2, TGFB3, IL1B, CCL7, TNFRSF17, KIT, TNFSF15, EDAR, EPOR, CCR2, IFNA13, CCR8, PDGFC, CXCL1, CSF2

Gene list: cytokine cytokine receptor interaction
